Compound: acridin-9-amine hydrochloride
Species: Homo sapiens
Database: DSigDB
Evidence: text mining of abstracts

Genes named with it (11):
- MPO (myeloperoxidase): PMID 22314795, 21726741, 21436720, 22737849, 24726929
- HBB (hemoglobin subunit beta): PMID 21666291, 23885313, 23572608, 23589619, 20089363
- LYZ (lysozyme): PMID 24841088, 23234170, 23553641, 21419692, 24468532, 22051066
- TP53 (tumor protein p53): PMID 21750659, 21750659, 20631142, 20591158, 22731250, 24890041
- INS (insulin): PMID 21241148, 23553641, 24826034, 20018371, 20190472, 22095116
- SLC7A1 (solute carrier family 7 member 1): PMID 23525936, 21328939, 21947470, 24687228, 22834201, 22737849
- PRSS3 (serine protease 3): PMID 20809270, 22386138, 24084479, 19910245, 23606547, 23138471
- HEBP1 (heme binding protein 1): PMID 24667599, 24699415, 24699415, 22437738, 20924967
- ALB (albumin): PMID 23586239, 22097846, 23220657, 21035338, 23166632, 22300907
- ATP8A2 (ATPase phospholipid transporting 8A2): PMID 20025244, 23185020, 21967342, 20658137, 20929229, 21182280
- CASP3 (caspase 3): PMID 22821172, 24551770, 24551770, 24687228, 24141717, 23793354
